Organism: Homo sapiens
Source: Gene Ontology annotations
Aspect: biological process
Evidence codes: IDA direct assay

Genes annotated directly (2):
- MYD88 (MYD88 innate immune signal transduction adaptor): involved in, IDA PMID:16751103
- TLR5 (toll like receptor 5): involved in, IDA PMID:14625549; IDA (occurs in intestinal epithelial cell) PMID:17128265

GO term: toll-like receptor 5 signaling pathway
The series of molecular signals initiated by a ligand binding to toll-like receptor 5.
Identifier: GO:0034146
Synonyms: TLR5 signaling pathway; toll-like receptor 5 signalling pathway
Parent terms: is a cell surface toll-like receptor signaling pathway
